Organism: Saccharomyces cerevisiae S288C
Source: Gene Ontology annotations
Aspect: biological process
Evidence codes: IMP mutant phenotype

Genes annotated directly (1):
- MPS1 (serine/threonine/tyrosine protein kinase MPS1): involved in, IMP PMID:23334295

Further genes annotated to more specific terms (11):
HSK3, DUO1, DAM1, ASK1, DAD4, SPC19, DAD1, SPC34, DAD2, DAD3, CDC7

GO term: regulation of attachment of spindle microtubules to kinetochore
Any process that modulates the frequency, rate or extent of the attachment of spindle microtubules to the kinetochore.
Identifier: GO:0051988
Synonyms: regulation of kinetochore-microtubule attachment
Parent terms: is a regulation of cell cycle process
Regulates: regulates attachment of spindle microtubules to kinetochore
Child terms with annotated genes: positive regulation of attachment of spindle microtubules to kinetochore (11); regulation of spindle attachment to meiosis I kinetochore (1)
